PMC6143537-41598 2018 32236 MOESM5 ESM.xlsx-Up-regulated-Unnamed 6
Homo sapiens, Enrichr library Rummagene signatures

Study: PMC6143537
Set type: gene sets mined from supplementary tables of open-access papers
Resource: https://rummagene.com/

Labelled up (16):
CALU, CHMP5, CNTFR, DPY30, EIF3G, EIF4B, FABP6, GSTM2, GSTT2, GSTT2B, NCSTN, PSMD8, PSME2, SAP18, TMED7, TMED7-TICAM2
